Organism: Homo sapiens
Source: Harmonizome dataset GO Biological Process Annotations 2015
Set type: biological process

Genes (989):
NR2E1, ZNF8, DDX54, POU2F3, ZMYND15, YEATS2, PCGF2, TBPL2, DAB2, TRAF6, ZNF350, PER2, RFX3, NACC2, GATA1, CITED1, NCOR1, DMRT1, ZNF205, PURB, PPM1F, WNT11, WWP2, SUMO1, TBX2,
CDX2, HMGA1, BMAL1, FZD8, GLI3, ETV7, NSD3, ZHX1, CUX1, PDE2A, EGR1, HOMEZ, CTBP1, CEBPB, CREB1, ZNF540, ZNF425, SCMH1, NR1I2, ZNF148, ZBTB14, YLPM1, SFRP1, NANOG, AJUBA,
CIPC, CHD8, SNX6, CCDC85B, WWC1, HNRNPA2B1, STRAP, ZNF189, MECOM, ZNF136, SUV39H1, PLK3, UXT, YY1, PEX2, SIX4, FOXE1, TAF9B, XCL1, SCRT1, JAZF1, MAPK15, PARP1, LHX1, TLE2,
NR6A1, MT3, RYBP, ZNF639, NFATC4, KANK2, ZBTB33, NFIA, SOX10, ARHGAP35, SUZ12, TRIM21, LOXL2, PCGF6, AXIN1, MSX1, RIOX2, MBD2, NRIP2, ZNF703, BACH2, TBL1XR1, SOX5, PAX9, ZIC2,
REST, HIC2, MAEL, GZF1, JUND, SSX1, RFC1, TCEAL1, MACROH2A1, TBX20, FEZF1, MDFIC, PFDN5, ZFHX3, BMP2, SFMBT1, UBC, USP2, GLI2, HNF1B, CBX7, TBL1Y, FOXH1, BCOR, ZMYND11,
LEF1, DNAJC17, HEY2, GCLC, TBX6, NR1H4, FOXK1, NAB1, MOSPD1, CELA1, HOXD9, DNMT1, ZBTB42, RCOR1, ZGLP1, DNAJB5, SMARCA5, NR2C1, EHMT1, ETS2, FNIP2, BRMS1L, HES7, SPDEF, HDAC5,
BACH1, YAP1, ZNF85, RLIM, RUNX3, ZNHIT1, ZNF496, CTCF, MTA2, RBM15, CBX8, GATA2, KAT5, TLE5, FLNA, SIN3B, TCF25, OVOL2, HIRA, HOXC8, PSEN1, ZBTB38, SLA2, DLX4, ELANE,
SAP130, SCX, MXI1, XPO1, GCFC2, POU3F3, APEX1, NEDD4, SKOR1, CNOT2, ZBTB16, BHLHE40, BHLHE41, SP3, PPM1A, UBE2D3, NPAT, ARID1A, POU2F1, CC2D1A, GATA6, JDP2, NFIL3, PTH, RTF1,
E2F6, IFI27, ZNF593, LGR4, IRF3, RBBP7, MYOCD, KDM1A, HDAC1, ETV3, ZBTB18, IRF1, CBX3, PPP1R13L, MUC1, OLIG3, STAT6, CRY2, DNMT3A, ID3, ETV6, CBY1, EID2, LMO1, WNT4,
DMAP1, TBX3, ANKRD1, MDM2, PPARGC1B, PIAS1, BCLAF1, TGIF1, CBX5, MEF2A, ZNF254, YBX3, MEPCE, GPS2, HOXA2, ZBTB7A, YAF2, BMP4, ZHX3, ZNF382, ASXL1, BRMS1, ZP3, HDAC10, HOPX,
SMAD7, PML, FOXF2, ARID5A, DMBX1, HMBOX1, CAV1, ADIPOQ, ERN2, FOXG1, ESRRA, CNOT1, MYB, NR0B1, SKI, FOXP1, ANKRD33, IFITM3, SF1, MDFI, NCOR2, RARB, LOXL3, SREBF2, NEDD4L,
PRDM8, STRN3, LPIN1, ING4, MDM4, VAX2, TRIM37, PIAS4, DAXX, UBP1, HINFP, GLIS1, DRD3, NSD1, S100A1, LCOR, FHL2, TIMELESS, TRIM13, ELF3, SMYD2, TCERG1, PRAMEF6, TFAP2A, UBE2D1,
FASLG, ZNF345, SP100, RBPJ, LMCD1, RFX5, NCOA2, MKX, ID4, RAMP3, PBXIP1, MAF, TCF7L1, HMGB1, TAF7, HMG20A, RNF8, ZC3H8, CIITA, IRF2, CHCHD3, RIPPLY3, ATXN1L, TFDP2, BCL11A,
NKAP, SPI1, SFPQ, NELFE, NKX3-1, TFAP4, PRAMEF2, RELB, CDK5, CREM, FGFR3, NKX6-1, PSPC1, STAT1, HMX1, SFRP2, MEIS2, URI1, SETDB2, TP53, HEXIM1, TAF1D, HOXC6, SMARCE1, RIOX1,
DR1, HMGA2, TRIM29, RBL1, SKOR2, TBL1X, HES5, ZFP90, PROP1, ID2, IFNL1, E4F1, IKZF4, MITF, BAHD1, BCL3, PRAME, MYBBP1A, AEBP1, KCTD1, ZBTB32, ASCL1, SOX14, JUN, SAP30,
ZNF224, NDUFA13, ZGPAT, PHB2, PTCH1, HOXD8, HDAC9, SORBS3, LANCL2, COPS2, ZFP36, MBD3, PDCD4, SREBF1, FNIP1, MAF1, DEDD2, TSC22D4, TAGLN3, JUNB, PRDM16, PTPRK, CBFA2T3, WWC3, POU4F1,
SCAI, NFIX, AHRR, PPARA, NELFA, GFI1B, GFI1, N4BP2L2, NRG1, PURA, PRMT5, IL4, RELA, ZNF263, MAP3K10, IFNA2, RRP8, SIRT7, UBR2, WT1, NR2E3, MED1, HCFC1, HNRNPAB, MXD4,
WWP1, TCP10L, ZFPM1, BTRC, ORC2, AURKB, ZNF366, GATA3, NOTCH2, SIX3, ATF3, HIF1AN, MTERF3, FBXW11, FOXN3, SNAI2, TRIM22, NEUROD2, EID1, PPARD, DDX5, CD38, AHR, RBFOX2, TSG101,
PRDX5, ZEB1, ASXL2, BHLHE22, CC2D1B, EDN1, PRICKLE1, KDM2B, KAT6B, BRCA1, UIMC1, TNRC18, KCNIP3, SMAD4, PRMT2, CBFA2T2, CBX2, PSMC5, CTNNBIP1, MSX2, TAF1C, ZNF24, CBX1, TXNIP, MNT,
NR2F2, NIPBL, SOX6, NIF3L1, C1D, TXN, HOXB3, PLCB1, NEUROG3, PDGFB, HSPA8, HDGFL1, TRAF7, TWIST2, HOXA7, E2F1, CREBBP, ZNF536, SIRT4, SAMD11, FOXP2, NOC2L, SUDS3, CBX6, REL,
RSF1, KLF10, EIF4A2, SOX3, JARID2, ANKRD2, VEGFA, RREB1, UBB, ZNF281, TBXT, ZBTB4, MYC, DUSP22, EREG, CDYL, OLIG2, HDAC6, SMAD2, DNAJA3, MAGEA1, TFEC, ESX1, HSF4, PRMT6,
EHMT2, KLF5, NR1D2, WNT5A, RING1, DKK1, SMARCA4, PROX1, FOXC2, TRIM28, E2F7, NFATC2, NACC1, RIPPLY1, MTDH, KHDRBS1, CALCA, SALL1, SIM2, DACH1, PSMC3, PLRG1, SIAH2, WTIP, CGGBP1,
LEP, SNAI1, EPC1, MEF2C, DOT1L, NKX2-5, VAX1, H1-5, BEND6, SMURF2, USP9X, CDKN1B, E2F8, MED25, XRCC6, RPS14, HIPK2, CHMP1A, TBP, ZNF282, DDX20, RBBP8, PRAMEF15, PAX3, FABP4,
CREG1, TRIM14, TGFB1, CALR, SPEN, USP47, TCEAL7, HEYL, SUFU, MTF2, ZNF423, SOX8, SOX7, CITED2, ZNF12, CBX4, ZNF157, HOXB4, NKRF, PRDM6, TOB1, MSC, WWC2, SHH, VDR,
CDKN2A, TNF, TNFRSF4, ESR2, ZNF746, ARID5B, SOX18, EED, PAX6, HELT, ZSCAN10, HEXIM2, CCND1, NR1I3, TRIM27, DLX2, NAB2, ATF5, PAWR, BARX2, SIN3A, ILF3, PRAMEF16, ATF7IP, KLF11,
IRF7, STAT3, MESP1, NELFCD, FOXM1, ZNF268, SHOX2, TCF3, TAF3, ZEB2, GATAD2A, PA2G4, KMT2D, SOX17, SOX15, TBX18, PDX1, FOXL2, EP300, TFCP2L1, EAPP, KLF12, FOXA2, SIRT5, HR,
RCOR2, TDG, NODAL, ATN1, ATP8B1, SALL2, FGFR2, RUNX1T1, ZBTB20, TAF1B, FZD1, DNMT3L, DACT1, TLE1, VLDLR, TRIM8, DDIT3, EZH2, THRB, SET, KLF4, HELLS, SEMA4D, DAB2IP, TFAP2C,
KAT6A, FOXO3, SMARCC2, MYPOP, SUV39H2, PRAMEF22, SBNO2, HDAC4, TDP2, GABPA, NR2F6, PAX2, MAGED1, VHL, BCL6, UHRF1, WNT10B, PEX14, TCF21, ENO1, RUNX2, CDKN1C, SIX5, AEBP2, CD36,
ZNF488, PER1, SNW1, ZKSCAN3, EOMES, RNF168, CCL5, TRIM11, ARID4A, GLIS3, RBM15B, PAF1, CDK5R1, NRIP1, SMAD3, ISL1, DEAF1, PATZ1, DEPDC1, INSM1, PAXBP1, NKX6-2, CUX2, ZNF202, MLX,
CTBP2, CTR9, SMO, IKZF1, POU1F1, TONSL, SRC, NSD2, ZFPM2, TSHZ3, THRA, PRAMEF17, FST, SIX1, IRF2BPL, UBA52, SOX9, DUSP26, NR0B2, ERF, IGBP1, BCL7A, NFX1, RPS6KA5, TNP1,
RNF2, SETDB1, PHB1, RPS27A, SKIL, BPTF, SALL4, FGFR1, CIRSR, LDB1, SATB1, NFKB1, MXD1, MAP2K5, ZBTB1, EZH1, LHX9, MEN1, TLE4, MECP2, DEDD, SCRT2, CIART, LRP8, HDGF,
BRD7, SMARCA2, SATB2, PAX5, SCGB1A1, WDTC1, THAP7, FERD3L, HSF1, PRDM5, TPR, NKX2-1, HES2, MID2, ELK3, ZMYND8, TSC22D3, SUPT5H, TRIM33, BASP1, TBX15, MLXIPL, FCN3, DLL4, MACROH2A2,
CCL3, PPARG, GSC, NR2F1, FOXO1, L3MBTL1, HBZ, HAND1, ZNF93, OSR2, USP3, YWHAB, C1QBP, OTUD7B, FOXA1, HBE1, ZNF91, HES3, SAP18, RB1, CRYM, FOXP3, VPS72, LEFTY1, LRRFIP1,
NR1H3, CLOCK, SOX11, NR1H2, SIRT1, DRAP1, NRARP, RASD1, ATRX, RITA1, TP63, FGF9, MXD3, INPP5K, ALX1, FEZF2, RXRA, FOXF1, HDAC7, ID1, CPEB3, TNFSF4, PHF14, PHF12, MAD2L2,
CDC73, FOSB, RECQL5, ZNF431, EFNA1, POU4F2, NONO, BATF3, NOTCH1, BTAF1, WWTR1, LIMD1, BMP7, IFNG, KAT8, KDM4A, PAX4, PER3, CIC, TRPS1, DCAF1, TFAP2B, TRIM62, FOXD1, OVOL1,
HDAC2, HIVEP1, NOG, DNMT3B, PPID, LIMS1, NOSTRIN, YBX1, IRF8, IFI16, TRIM24, HCFC2, TAF1A, BCL6B, HAT1, DLX1, ZNF274, SUPT4H1, HESX1, GAS6, ZNF675, AKIRIN2, NPAS1, ZNF256, SOX2,
MLIP, HES1, GREM1, YWHAQ, NFKB2, TRIB3, TWIST1, CTNNB1, TBX22, TRIM32, MPHOSPH8, TAL1, BIRC5, FOXJ1, NFXL1, ZNF174, CREBZF, TCF7L2, NKX3-2, ELK4, KDM5B, NELFB, PLK1, MTA3, DKK3,
BAZ2A, ZBED6, KMT5A, HEY1, FOXP4, PKIG, EN1, CDX4, PRRX1, ZFP57, TRIM31, COMMD7, PRDM13, NCK1, CAPN3, KDM5C, PKIA, FLCN, SNCA, ZNF217, MTA1, FEV, TARDBP, DAP, UBE2I,
MYF6, CENPF, NR1D1, XRCC5, HHEX, RARG, MBD1, SRSF2, HIC1, ZNF219, GMNN, HDAC8, EDNRB, GLIS2, NFE2L3, ZNF253, CEBPA, DICER1, MZF1, CASP8AP2, ASCL2, SMYD1, PRDM1, OSR1, RARA,
ATXN1, TP73, CRY1, FOXS1, FOXD3, HDAC3, NFIC, HMGB2, PRAMEF1, ZHX2, HSBP1, SIRT2, ARX, PSMD10

Set: negative regulation of rna biosynthetic process
Any process that stops, prevents or reduces the frequency, rate or extent of RNA biosynthetic process. (Gene Ontology, GO_1902679)
Link: http://amigo.geneontology.org/amigo/term/GO:1902679
